microRNA set: collagen type V trimer (GO:0005588)
Species: Rattus norvegicus
Database: miEAA, GO Annotations indirect mature

microRNAs (1):
rno-miR-29b-3p
